GO term: mitotic G1/S transition checkpoint signaling
Species: Xenopus tropicalis
Database: Gene Ontology annotations
Description: A cell cycle checkpoint that detects and negatively regulates progression from G1 to S phase as part of a mitotic cell cycle.
Identifier: GO:0044819
Synonyms: mitotic G1/S transition checkpoint
Parent terms: is a mitotic cell cycle checkpoint signaling; is a negative regulation of G1/S transition of mitotic cell cycle
Child terms with annotated genes: mitotic G1 DNA damage checkpoint signaling (2)
Aspect: biological process
Evidence codes: IBA biological aspect of ancestor

Genes annotated directly (1):
- plk3 (polo-like kinase 3): involved in, IBA

Further genes annotated to more specific terms (2):
fbxo31, wac
